Organism: Drosophila melanogaster
Source: FlyBase phenotype annotations (phenotypic class, or the anatomical structure affected)

Genes whose perturbation gives this phenotype (19):
- asl (asterless): asl<1> PMID:9700163; asl<mecD> PMID:18854586
- fir (fireworks): fir<unspecified>
- Bug22 (Basal body up regulated gene 22): Bug22<KO> PMID:24414207
- ms(2)10R (male sterile (2) 10R): ms(2)10R<1> PMID:4622315
- ms(1)413 (male sterile (1) 413): ms(1)413<1> PMID:407115; ms(1)413<2> PMID:407115; ms(1)413<3> PMID:407115
- fbl (fumble): fbl<1> PMID:11238410
- Pink1 (PTEN-induced putative kinase 1): Pink1<unspecified> PMID:16672981
- clu (clueless): clu<EP969> PMID:19638420
- ms(3)10R (male sterile (3) 10R): ms(3)10R<1> PMID:4210598
- betaTub85D (beta-Tubulin at 85D): βTub85D<D> PMID:6773669; βTub85D<7> PMID:3134362
- park (parkin): park<25> PMID:18799731; park<1> PMID:19638420
- Hsp83 (Heat shock protein 83): Hsp83<08445> PMID:10049923
- fws (four way stop): fws<Z0161> PMID:12529436
- Cby (Chibby): Cby<1> PMID:22508513
- fwd (four wheel drive): fwd<unspecified> PMID:10934029
- ms(2)3R (male sterile (2) 3R): ms(2)3R<1> PMID:4622314
- ms(3)Z4934: ms(3)Z4934<Z4934> PMID:15166148
- ms(1)16 (male sterile (1) 16): ms(1)16<1>
- bond (james bond): bond<Z3437> PMID:18804373

Further genes annotated to more specific terms (15):
Cyt-c-d, S-Lap2, Diap1, S-Lap1, S-Lap3, spag4, ms(1)4, Cds, cmb, loopin-1, l(1)10Bh, mmm, CNT1, gish, Chc

Phenotype: Nebenkern derivative
Structure that develops from the Nebenkern during spermatid elongation. During late onion stage, the Nebenkern begins to unfurl and elongate. At comet stage it splits into two mitochondrial derivatives, which elongate and become unequal in size during mid elongation stage. The mitochondrial derivatives assume a characteristic position to a plane that splits the central pair of axoneme microtubules which changes slightly through elongation.
Identifier: FBbt:00004951
Parent terms: is a cell component; is a male-specific anatomical entity; part of axial complex
Child terms with annotated genes: major mitochondrial derivative (11); minor mitochondrial derivative (11)
